Therapeutic Target Database, successful target

Drugs by highest clinical status
Approved: Cannabidiol (binder)
Phase 3: THX-TS01 (modulator)


Target: Cannabinoid receptor (CB)
